# signaling receptor activity

Organism: Bos taurus
Source: Gene Ontology annotations
Aspect: molecular function
Further genes annotated only to more specific terms: 1596
Evidence codes: IBA biological aspect of ancestor; IEA electronic annotation; ISS sequence or structural similarity

Receiving a signal and transmitting it in the cell to initiate a change in cell activity. A signal is a physical entity or change in state that is used to transfer information in order to trigger a response.

Genes annotated directly (4):
- BSG (basigin): enables, ISS
- CXCR3 (C-X-C motif chemokine receptor 3): enables, ISS
- PLA2R1 (phospholipase A2 receptor 1): enables, ISS
- TSHR (thyroid stimulating hormone receptor): enables, IEA; ISS

Genes annotated directly: enables, IEA (203):
OR51P1, OR51L4, OR51L1C, A0A3Q1N7Q7, LEPR, E1BCD7, OR52I1B, SLAMF1, OR51A4, OR51G4, OR1S8, OR1I4, OR1F1, OR1E2B, OR7E200, A0A3Q1LNF5, LYVE1, OR51M1, TIGIT, KLRK1, OR1E2, SELP, OR51A5, EDA2R, IL10RB,
OR51R1, OR51A8, OR51A7, GRIK3, OR7G50, OR1N2, OR1AF3, GRIK1, OR1D3, NOTCH1, OR51P1B, OR7A83, OGFRL1, PLXNA4, OR7H3, OR7A10, GFRA3, AVPR2, CD40, OR51T1, OR7G47, NLRP6, AMFR, OR51F5C, OR7D2,
ANTXR1, OR51L22, IGF2R, OR7G46, PLXNB2, OR51AG1, OR51F1B, GFRA2, OR56A3, ROBO4, OR1M1, OR51V22, OR1G4, GRIN3B, CD226, OR7A80, OR51E1, OR51K2, OGFR, GRIA3, OR1N1, P2RX7, OR56B42B, OR7C71, OR51A8B,
LOC507550, OR51S1B, PDCD1, OR51G2, OR51A24, OR56A1, OR51S1, GRIN2C, OR51H1, F1MHU6, OR51V1B, OR7A85, AMHR2, A0AAA9SSJ5, GFRA4, CLEC4E, A0A3Q1LU72, PROCR, TNFRSF1A, OR51AB4, TNFRSF17, FZD4, F1MEC4, NOTCH3, OR51AC4,
STRA6, OR1J4D, GRIA4, OR56B42, BTLA, TNFRSF13C, OR7A90, GRIA1, CD44, ADIPOR2, TEK, LOC112444752, OR1AK3, A0A3Q1MBI9, ICOS, OR51H8, OR51A42B, OR7A100, OR56B2E, OR1I3, OR51F4, OR51D1, OR51F23D, OR56A3H, OR1L8E,
OR52I11, OR7G51, CD7, OR51V1D, GRIN2A, OR1J4E, NOTCH4, GRIN2D, F1MGU6, OR51Q1, GRIA2, GFRAL, OR56A3G, OR51F5, A0AAA9TJH7, OR7E182, OR1L21, TNFRSF19, OR1Q1, OR7C19, OR51F5B, PPARA, NECTIN1, OR51F2, GRIK4,
GRIN1, SEMA4D, GRIN2B, EPHB2, OR51A3, OR56A9, OR56B2C, OR51A49, FSHR, OR1S7, OR51L16, PPARD, OR51K7, OR7A115, RTN4RL1, OR1L19, PRTG, ATRN, OR51F23, OR7A103, GRID2, OR1AH6, A0AAA9TS10, OR1J4, OR51V21,
ANTXR2, OR51F16, OR51E2, OR51L1B, GRID1, OR7G49, ATP6AP2, OR1L20, OR7A65, OR56A4E, OR51H5, GRIK5, OR51F1, OR7A10B, LOC107133172, CHRM3, OR51A42, OR51V1, OR1F1E, OR7A107, IGSF8, OR51L15, TGFBR2, OR1J4B, EDAR,
NOTCH2, GRIN3A, CD244

Genes annotated directly: enables, IBA (42):
- CD180 (CD180 molecule)
- CHAD (chondroadherin)
- ELFN1 (extracellular leucine rich repeat and fibronectin type III domain containing 1)
- ELFN2 (extracellular leucine rich repeat and fibronectin type III domain containing 2)
- FOLR1 (folate receptor alpha)
- GPR79 (G protein-coupled receptor 79)
- ITGA1 (integrin subunit alpha 1)
- ITGA10 (integrin subunit alpha 10)
- ITGA11 (integrin subunit alpha 11)
- ITGA2 (integrin subunit alpha 2)
- ITGA3 (integrin subunit alpha 3)
- ITGA4 (integrin subunit alpha 4)
- ITGA7 (integrin subunit alpha 7)
- ITGA9 (integrin subunit alpha 9)
- ITGAD (integrin subunit alpha D)
- ITGAE (integrin subunit alpha E)
- ITGAL (integrin subunit alpha L)
- ITGAV (integrin subunit alpha V)
- KLRB1 (killer cell lectin like receptor B1)
- LGR4 (leucine rich repeat containing G protein-coupled receptor 4)
- LINGO1 (leucine rich repeat and Ig domain containing 1)
- LINGO3 (leucine rich repeat and Ig domain containing 3)
- LOC101904063 (integrin alpha-X)
- LOC522128 (carcinoembryonic antigen-related cell adhesion molecule 21)
- LRRC3B (leucine rich repeat containing 3B)
- LRRC3C (leucine rich repeat containing 3C)
- LRRN1 (leucine rich repeat neuronal 1)
- LRRN3 (leucine rich repeat neuronal 3)
- LRRTM1 (leucine rich repeat transmembrane neuronal 1)
- LY9 (lymphocyte antigen 9)
- NLGN3 (neuroligin 3)
- PAQR6 (progestin and adipoQ receptor family member 6)
- RTBDN (retbindin)
- RTN4RL2 (reticulon 4 receptor like 2)
- SLAMF6 (SLAM family member 6)
- SLAMF7 (SLAM family member 7)
- SLAMF8 (SLAM family member 8)
- SLAMF9 (SLAM family member 9)
- TLR10 (toll like receptor 10)
- TLR2 (toll like receptor 2)
- TLR3 (toll like receptor 3)
- TLR6 (toll like receptor 6)

Genes annotated directly: enables, IBA; IEA (5):
- AMOT (angiomotin)
- CD93 (CD93 molecule)
- ITGA5 (integrin subunit alpha 5)
- SIGMAR1 (sigma non-opioid intracellular receptor 1)
- SUCNR1 (succinate receptor 1)

Genes annotated directly: enables, IEA; IBA (5):
- AGER (advanced glycosylation end-product specific receptor)
- GFRA1 (GDNF family receptor alpha 1)
- LOC516008 (CD200 receptor 1-like)
- PVRIG (PVR related immunoglobulin domain containing)
- TNFRSF9 (TNF receptor superfamily member 9)

Identifier: GO:0038023
Synonyms: receptor activity involved in signal transduction; signalling receptor activity
Parent terms: is a molecular transducer activity
Child terms with annotated genes: peptide receptor activity (94); nuclear receptor activity (53); transmembrane signaling receptor activity (1668); cell adhesion receptor activity (3); neurotrophin receptor activity (3); photoreceptor activity (7); coreceptor activity (40); protein-hormone receptor activity (18); urokinase plasminogen activator receptor activity (1); neurotransmitter receptor activity (85); pattern recognition receptor activity (34); thrombospondin receptor activity (2); immune receptor activity (120)
